Organism: Mus musculus
Source: Gene Ontology annotations
Aspect: biological process
Evidence codes: IEA electronic annotation; IMP mutant phenotype; ISO sequence orthology; ISS sequence or structural similarity

Genes annotated directly (10):
- Kcnq1 (potassium voltage-gated channel, subfamily Q, member 1): involved in, IEA; ISO
- Nppa (natriuretic peptide type A): involved in, IEA; ISO
- Ucn (urocortin): involved in, ISO; IEA
- Chga (chromogranin A): involved in, ISS; ISO
- Smtn (smoothelin): acts upstream of or within, IMP (occurs in femoral artery) PMID:18678771
- Ccn2 (cellular communication network factor 2): involved in, ISO
- Hsp90aa1 (heat shock protein 90, alpha (cytosolic), class A member 1): involved in, IEA
- Adra1a (adrenergic receptor, alpha 1a): involved in, ISO
- Rgs2 (regulator of G-protein signaling 2): involved in, IMP PMID:19127022; IMP PMID:21291891
- Ace2 (angiotensin converting enzyme 2): involved in, IMP PMID:12075344

GO term: positive regulation of cardiac muscle contraction
Any process that increases the frequency, rate or extent of cardiac muscle contraction.
Identifier: GO:0060452
Parent terms: is a positive regulation of heart contraction; is a positive regulation of striated muscle contraction; is a regulation of cardiac muscle contraction
Regulates: positively regulates cardiac muscle contraction
